# peptide hormone secreting cell

Organism: Danio rerio
Source: FishEnrichr library Phenotype GeneRIF Predicted zscore
Set type: genes predicted for the term from their co-expression with genes already linked to it

Genes (74):
- akt2 (AKT serine/threonine kinase 2)
- alcamb (activated leukocyte cell adhesion molecule b)
- atp1a2a (ATPase Na+/K+ transporting subunit alpha 2a)
- cacna1aa (calcium voltage-gated channel subunit alpha1 Aa)
- cdh2 (cadherin 2, type 1, N-cadherin (neuronal))
- col18a1a (collagen type XVIII alpha 1 chain a)
- col1a1b (collagen, type I, alpha 1b)
- col4a5 (collagen type IV alpha 5 chain)
- col4a6 (collagen, type IV, alpha 6)
- crim1 (cysteine rich transmembrane BMP regulator 1 (chordin-like))
- dlc (deltaC)
- dusp6 (dual specificity phosphatase 6)
- egr2b (early growth response 2b)
- enc3 (ectodermal-neural cortex 3)
- evx2 (even-skipped homeobox 2)
- ewsr1a (EWS RNA binding protein 1a)
- fat1a (FAT atypical cadherin 1a)
- fezf2 (FEZ family zinc finger 2)
- fgfr2 (fibroblast growth factor receptor 2)
- foxo3b (forkhead box O3b)
- foxo4 (forkhead box O4)
- frem1b (Fras1 related extracellular matrix 1b)
- gata3 (GATA binding protein 3)
- gatm (glycine amidinotransferase (L-arginine:glycine amidinotransferase))
- gbx2 (gastrulation brain homeobox 2)
- gh1 (growth hormone 1)
- gli2a (GLI family zinc finger 2a)
- gsk3ba (glycogen synthase kinase 3 beta, genome duplicate a)
- hoxb8a (homeobox B8a)
- iars1 (isoleucyl-tRNA synthetase 1)
- irx4a (iroquois homeobox 4a)
- isl2a (ISL LIM homeobox 2a)
- itgb1a (integrin subunit beta 1a)
- kdm6ba (lysine demethylase 6Ba)
- lamb1a (laminin subunit beta 1a)
- lrp5 (low density lipoprotein receptor-related protein 5)
- macf1a (microtubule actin crosslinking factor 1a)
- mecp2 (methyl CpG binding protein 2)
- meis1b (Meis homeobox 1 b)
- myhz2 (myosin, heavy polypeptide 2, fast muscle specific)
- net1 (neuroepithelial cell transforming 1)
- notch3 (notch receptor 3)
- nr2f1a (nuclear receptor subfamily 2, group F, member 1a)
- nr2f2 (nuclear receptor subfamily 2, group F, member 2)
- otpa (orthopedia homeobox a)
- otpb (orthopedia homeobox b)
- otx2b (orthodenticle homeobox 2b)
- pax6b (paired box 6b)
- pax8 (paired box 8)
- pcdh18b (protocadherin 18b)
- phox2bb (paired like homeobox 2Bb)
- pomca (proopiomelanocortin a)
- pou3f2b (POU class 3 homeobox 2b)
- rgs4 (regulator of G protein signaling 4)
- robo2 (roundabout, axon guidance receptor, homolog 2 (Drosophila))
- rpl36 (ribosomal protein L36)
- rpl5a (ribosomal protein L5a)
- sec31a (SEC31 homolog A, COPII coat complex component)
- shox (shox homeobox)
- shox2 (shox homeobox 2)
- six3b (SIX homeobox 3b)
- smad1 (SMAD family member 1)
- smtlb (somatolactin beta)
- sox9a (SRY-box transcription factor 9a)
- sp9 (sp9 transcription factor)
- sulf1 (sulfatase 1)
- tet3 (tet methylcytosine dioxygenase 3)
- tfap2a (transcription factor AP-2 alpha)
- tfap2c (transcription factor AP-2 gamma (activating enhancer binding protein 2 gamma))
- vdac2 (voltage-dependent anion channel 2)
- vgll4b (vestigial-like family member 4b)
- yap1 (Yes1 associated transcriptional regulator)
- ybx1 (Y box binding protein 1)
- znf503 (zinc finger protein 503)
